chr11q25
Homo sapiens, MSigDB 2026.2.Hs, positional gene sets

Ensembl 116 genes in cytogenetic band chr11q25

Exact source: Ensembl 116 human gene annotation on the GRCh38.p14 reference chromosomes only.

Members (34):
SPATA19, LINC02714, OPCML-IT1, PTP4A2P2, LINC02743, NTM-IT, ACAD8, B3GAT1-DT, LINC02731, JAM3, SNX19, NTM, LINC02730, OPCML-IT2, THYN1, NCAPD3, MIR4697, RNU6ATAC12P, GLB1L3, LINC02684, RN7SL167P, VPS26B, NTM-AS1, B3GAT1, GLB1L2,
LINC02717, ENSG00000301392, LINC02697, OPCML, NTM-AS3, LINC02706, IGSF9B, NTM-AS2, SNORD153
